Organism: Homo sapiens
Source: Harmonizome dataset HMDB Metabolites of Enzymes
Set type: metabolite
Association: protein-metabolite associations by manual literature curation
Measurement: association by literature curation

Genes (34):
- APOA1 (apolipoprotein A1)
- APOA4 (apolipoprotein A4)
- APOA5 (apolipoprotein A5)
- APOB (apolipoprotein B)
- APOC3 (apolipoprotein C3)
- APOE (apolipoprotein E)
- CD36 (CD36 molecule (CD36 blood group))
- CEL (carboxyl ester lipase)
- CES1 (carboxylesterase 1)
- CETP (cholesteryl ester transfer protein)
- CPT1A (carnitine palmitoyltransferase 1A)
- CPT1B (carnitine palmitoyltransferase 1B)
- CPT2 (carnitine palmitoyltransferase 2)
- DGAT1 (diacylglycerol O-acyltransferase 1)
- DGAT2 (diacylglycerol O-acyltransferase 2)
- LIPA (lipase A, lysosomal acid type)
- LIPC (lipase C, hepatic type)
- LIPE (lipase E, hormone sensitive type)
- LIPF (lipase F, gastric type)
- LIPG (lipase G, endothelial type)
- LPL (lipoprotein lipase)
- MGLL (monoglyceride lipase)
- MOGAT1 (monoacylglycerol O-acyltransferase 1)
- MOGAT2 (monoacylglycerol O-acyltransferase 2)
- MOGAT3 (monoacylglycerol O-acyltransferase 3)
- MTTP (microsomal triglyceride transfer protein)
- P4HB (prolyl 4-hydroxylase subunit beta)
- PLB1 (phospholipase B1)
- PNLIP (pancreatic lipase)
- PNLIPRP1 (pancreatic lipase related protein 1)
- PNLIPRP2 (pancreatic lipase related protein 2 (gene/pseudogene))
- PNPLA3 (patatin like domain 3, 1-acylglycerol-3-phosphate O-acyltransferase)
- PNPLA4 (patatin like domain 4, phospholipase and triacylglycerol lipase)
- SLC27A1 (solute carrier family 27 member 1)

Gene set: TG(20:2n6/20:3(5Z,8Z,11Z)/20:4(5Z,8Z,11Z,14Z))
Link: http://www.hmdb.ca/metabolites/HMDB53422
